# Erythema

Organism: Homo sapiens
Source: DisGeNET, all sources
Class: Disease or Syndrome

Score 0.3 or more (4):
- XRCC1 (X-ray repair cross complementing 1)
- ACSL4 (acyl-CoA synthetase long chain family member 4)
- C9 (complement C9)
- COL2A1 (collagen type II alpha 1 chain)

Score 0.1 to 0.3 (105):
- SERPING1 (serpin family G member 1)
- ERCC2 (ERCC excision repair 2, TFIIH core complex helicase subunit)
- FLG (filaggrin)
- GJB3 (gap junction protein beta 3)
- HLA-DRB1 (major histocompatibility complex, class II, DR beta 1)
- MEFV (MEFV innate immunity regulator, pyrin)
- TGM1 (transglutaminase 1)
- MBTPS2 (membrane bound transcription factor peptidase, site 2)
- NLRP3 (NLR family pyrin domain containing 3)
- STING1 (stimulator of interferon response cGAMP interactor 1)
- ALDH3A2 (aldehyde dehydrogenase 3 family member A2)
- AQP5 (aquaporin 5)
- BLM (BLM RecQ like helicase)
- CD28 (CD28 molecule)
- CDKN1A (cyclin dependent kinase inhibitor 1A)
- CDKN1B (cyclin dependent kinase inhibitor 1B)
- CDKN2B (cyclin dependent kinase inhibitor 2B)
- CDKN2C (cyclin dependent kinase inhibitor 2C)
- CDSN (corneodesmosin)
- AP1S1 (adaptor related protein complex 1 subunit sigma 1)
- COL1A1 (collagen type I alpha 1 chain)
- COL5A1 (collagen type V alpha 1 chain)
- COL5A2 (collagen type V alpha 2 chain)
- COX7B (cytochrome c oxidase subunit 7B)
- CSTA (cystatin A)
- CTLA4 (cytotoxic T-lymphocyte associated protein 4)
- CTSB (cathepsin B)
- DDB2 (damage specific DNA binding protein 2)
- DSP (desmoplakin)
- ERCC3 (ERCC excision repair 3, TFIIH core complex helicase subunit)
- ERCC4 (ERCC excision repair 4, endonuclease catalytic subunit)
- ERCC5 (ERCC excision repair 5, endonuclease)
- BPTF (bromodomain PHD finger transcription factor)
- FECH (ferrochelatase)
- KDSR (3-ketodihydrosphingosine reductase)
- GJA1 (gap junction protein alpha 1)
- GJB2 (gap junction protein beta 2)
- GNAQ (G protein subunit alpha q)
- HCCS (holocytochrome c synthase)
- HLA-B (major histocompatibility complex, class I, B)
- HLA-DQB1 (major histocompatibility complex, class II, DQ beta 1)
- HPGD (15-hydroxyprostaglandin dehydrogenase)
- ITGA3 (integrin subunit alpha 3)
- KIT (KIT proto-oncogene, receptor tyrosine kinase)
- KRT1 (keratin 1)
- KRT2 (keratin 2)
- KRT5 (keratin 5)
- KRT9 (keratin 9)
- KRT10 (keratin 10)
- KRT16 (keratin 16)
- KRT83 (keratin 83)
- LIG4 (DNA ligase 4)
- LORICRIN (loricrin cornified envelope precursor protein)
- LRP1 (LDL receptor related protein 1)
- MEN1 (menin 1)
- MVK (mevalonate kinase)
- PDGFB (platelet derived growth factor subunit B)
- PEPD (peptidase D)
- PGM3 (phosphoglucomutase 3)
- PKP1 (plakophilin 1)
- PLCG2 (phospholipase C gamma 2)
- PSEN1 (presenilin 1)
- PSMB8 (proteasome 20S subunit beta 8)
- SCN9A (sodium voltage-gated channel alpha subunit 9)
- SCN10A (sodium voltage-gated channel alpha subunit 10)
- STAT3 (signal transducer and activator of transcription 3)
- ELOVL4 (ELOVL fatty acid elongase 4)
- SULT2B1 (sulfotransferase family 2B member 1)
- ADAM17 (ADAM metallopeptidase domain 17)
- TNFRSF1A (TNF receptor superfamily member 1A)
- TNFRSF1B (TNF receptor superfamily member 1B)
- XPA (XPA, DNA damage recognition and repair factor)
- XPC (XPC complex subunit, DNA damage recognition and repair factor)
- XRCC4 (X-ray repair cross complementing 4)
- IKBKG (inhibitor of nuclear factor kappa B kinase regulatory subunit gamma)
- TGM5 (transglutaminase 5)
- PIGL (phosphatidylinositol glycan anchor biosynthesis class L)
- IKZF1 (IKAROS family zinc finger 1)
- EBP (EBP cholestenol delta-isomerase)
- TRAF3IP2 (TRAF3 interacting protein 2)
- GJB6 (gap junction protein beta 6)
- SCN11A (sodium voltage-gated channel alpha subunit 11)
- IL17RA (interleukin 17 receptor A)
- IL36RN (interleukin 36 receptor antagonist)
- ATP2C1 (ATPase secretory pathway Ca2+ transporting 1)
- NSDHL (NAD(P) dependent 3-beta-hydroxysteroid dehydrogenase NSDHL)
- NDUFB11 (NADH:ubiquinone oxidoreductase subunit B11)
- TRPM4 (transient receptor potential cation channel subfamily M member 4)
- FERMT1 (FERM domain containing kindlin 1)
- SLC39A4 (solute carrier family 39 member 4)
- SLURP1 (secreted LY6/PLAUR domain containing 1)
- NLRC4 (NLR family CARD domain containing 4)
- PERP (p53 apoptosis effector related to PMP22)
- NOD2 (nucleotide binding oligomerization domain containing 2)
- CLEC7A (C-type lectin domain containing 7A)
- PORCN (porcupine O-acyltransferase)
- WNT10A (Wnt family member 10A)
- IL17RC (interleukin 17 receptor C)
- IL17F (interleukin 17F)
- GJB4 (gap junction protein beta 4)
- DSG4 (desmoglein 4)
- TRPV3 (transient receptor potential cation channel subfamily V member 3)
- RNF168 (ring finger protein 168)
- CCDST (cervical cancer associated DHX9 suppressive transcript)
- LIPN (lipase family member N)

Score below 0.1, mostly text-mined (118):
- IL1B (interleukin 1 beta)
- TNF (tumor necrosis factor)
- PTGS2 (prostaglandin-endoperoxide synthase 2)
- EGFR (epidermal growth factor receptor)
- IL6 (interleukin 6)
- MB (myoglobin)
- MC1R (melanocortin 1 receptor)
- TP53 (tumor protein p53)
- SEC14L2 (SEC14 like lipid binding 2)
- ARG1 (arginase 1)
- CD79A (CD79a molecule)
- COL9A1 (collagen type IX alpha 1 chain)
- COL9A2 (collagen type IX alpha 2 chain)
- COL9A3 (collagen type IX alpha 3 chain)
- COMP (cartilage oligomeric matrix protein)
- CXCL8 (C-X-C motif chemokine ligand 8)
- IL9 (interleukin 9)
- SCN8A (sodium voltage-gated channel alpha subunit 8)
- CCL2 (C-C motif chemokine ligand 2)
- VEGFA (vascular endothelial growth factor A)
- TRPV1 (transient receptor potential cation channel subfamily V member 1)
- LOC102723407 (immunoglobulin heavy variable 4-38-2-like)
- LOC102724971 (putative V-set and immunoglobulin domain-containing-like protein IGHV4OR15-8)
- ACTB (actin beta)
- ADH1B (alcohol dehydrogenase 1B (class I), beta polypeptide)
- AHR (aryl hydrocarbon receptor)
- ALB (albumin)
- ALDH2 (aldehyde dehydrogenase 2 family member)
- ANGPT2 (angiopoietin 2)
- SLC25A4 (solute carrier family 25 member 4)
- AZU1 (azurocidin 1)
- CACNA1A (calcium voltage-gated channel subunit alpha1 A)
- CALCA (calcitonin related polypeptide alpha)
- CAMP (cathelicidin antimicrobial peptide)
- CRABP2 (cellular retinoic acid binding protein 2)
- CRAT (carnitine O-acetyltransferase)
- DOCK3 (dedicator of cytokinesis 3)
- EGF (epidermal growth factor)
- ELN (elastin)
- EPHA5 (EPH receptor A5)
- F2RL1 (F2R like trypsin receptor 1)
- GABPA (GA binding protein transcription factor subunit alpha)
- GAPDH (glyceraldehyde-3-phosphate dehydrogenase)
- CXCR3 (C-X-C motif chemokine receptor 3)
- GPT (glutamic--pyruvic transaminase)
- CXCL1 (C-X-C motif chemokine ligand 1)
- GSTA1 (glutathione S-transferase alpha 1)
- GSTP1 (glutathione S-transferase pi 1)
- HDLBP (high density lipoprotein binding protein)
- ICAM1 (intercellular adhesion molecule 1)
- IL1A (interleukin 1 alpha)
- IL1RN (interleukin 1 receptor antagonist)
- IL4 (interleukin 4)
- IL16 (interleukin 16)
- IL17A (interleukin 17A)
- KNG1 (kininogen 1)
- KRT7 (keratin 7)
- MBL2 (mannose binding lectin 2)
- MMP1 (matrix metallopeptidase 1)
- MMP9 (matrix metallopeptidase 9)
- MT-CO2 (mitochondrially encoded cytochrome c oxidase II)
- MTX1 (metaxin 1)
- NFE2L2 (NFE2 like bZIP transcription factor 2)
- NFKB1 (nuclear factor kappa B subunit 1)
- NGF (nerve growth factor)
- NGFR (nerve growth factor receptor)
- PEBP1 (phosphatidylethanolamine binding protein 1)
- PECAM1 (platelet and endothelial cell adhesion molecule 1)
- PIP (prolactin induced protein)
- PKD1 (polycystin 1, transient receptor potential channel interacting)
- MED1 (mediator complex subunit 1)
- PPBP (pro-platelet basic protein)
- RBP1 (retinol binding protein 1)
- RENBP (renin binding protein)
- S100A7 (S100 calcium binding protein A7)
- S100A12 (S100 calcium binding protein A12)
- CCL3 (C-C motif chemokine ligand 3)
- ST3GAL4 (ST3 beta-galactoside alpha-2,3-sialyltransferase 4)
- SLC7A1 (solute carrier family 7 member 1)
- SLC7A2 (solute carrier family 7 member 2)
- SLC11A1 (solute carrier family 11 member 1)
- SLN (sarcolipin)
- SOD2 (superoxide dismutase 2)
- SOD3 (superoxide dismutase 3)
- TAFAZZIN (tafazzin, phospholipid-lysophospholipid transacylase)
- TGFB1 (transforming growth factor beta 1)
- TGM2 (transglutaminase 2)
- TLR2 (toll like receptor 2)
- VEGFC (vascular endothelial growth factor C)
- XRCC3 (X-ray repair cross complementing 3)
- SLBP (stem-loop histone mRNA binding protein)
- ST11 (suppression of tumorigenicity 11 (pancreas))
- TP63 (tumor protein p63)
- NR1I2 (nuclear receptor subfamily 1 group I member 2)
- ARTN (artemin)
- GIT2 (GIT ArfGAP 2)
- STAM2 (signal transducing adaptor molecule 2)
- AKR1A1 (aldo-keto reductase family 1 member A1)
- NBEAL2 (neurobeachin like 2)
- PRPF6 (pre-mRNA processing factor 6)
- KLK5 (kallikrein related peptidase 5)
- MOXD1 (monooxygenase DBH like 1)
- SGSM3 (small G protein signaling modulator 3)
- GIT1 (GIT ArfGAP 1)
- IL22 (interleukin 22)
- HEBP1 (heme binding protein 1)
- SLC52A1 (solute carrier family 52 member 1)
- TRPV6 (transient receptor potential cation channel subfamily V member 6)
- TRPV5 (transient receptor potential cation channel subfamily V member 5)
- IL21 (interleukin 21)
- IFIH1 (interferon induced with helicase C domain 1)
- NBEAL1 (neurobeachin like 1)
- FYTTD1 (forty-two-three domain containing 1)
- MIRLET7B (microRNA let-7b)
- MIR18A (microRNA 18a)
- MIR210 (microRNA 210)
- HLP (hyperkeratosis lenticularis perstans)
- MTCO2P12 (MT-CO2 pseudogene 12)

UMLS: C0041834
